Organism: Mus musculus
Source: miEAA, miRTarBase mature

microRNAs (1):
mmu-miR-9-5p

microRNA set: Tbc1d22a
